Organism: Mus musculus
Source: Mouse Genome Informatics, Mammalian Phenotype annotations of single-gene genotypes

Genes whose perturbation gives this phenotype (9):
- Dhh (desert hedgehog): Dhh<tm1Amc>/Dhh<tm1Amc> PMID:11090455
- Fgf9 (fibroblast growth factor 9): Fgf9<tm1Dor>/Fgf9<tm1Dor> PMID:11290325
- Hhat (hedgehog acyltransferase): Hhat<Tg(TFAP2A-cre)1Will>/Hhat<Tg(TFAP2A-cre)1Will> PMID:24784881
- m6Anu: m6Anu/m6Anu PMID:23469164
- m7Anu: m7Anu/m7Anu PMID:23469164
- Map3k4 (mitogen-activated protein kinase kinase kinase 4): Map3k4<byg>/Map3k4<byg> PMID:19753101
- Nr0b1 (nuclear receptor subfamily 0, group B, member 1): Nr0b1<tm1.1Lja>/Y PMID:12538527
- Plekha1 (pleckstrin homology domain containing A1): Plekha1<Gt(ROSA)82Sor>/Plekha1<Gt(ROSA)82Sor> PMID:19056881
- Sgpl1 (sphingosine phosphate lyase 1): Sgpl1<Gt(ROSA)78Sor>/Sgpl1<Gt(ROSA)78Sor> PMID:19056881

Further genes annotated to more specific terms (5):
- Adgrg1 (adhesion G protein-coupled receptor G1)
- Foxc1 (forkhead box C1)
- Gadd45g (growth arrest and DNA-damage-inducible 45 gamma)
- Smad1 (SMAD family member 1)
- Tcf21 (transcription factor 21)

Phenotype: abnormal testis cord formation
any structural anomaly in the formation of the attachments derived from the primordial seminiferous cords that differentiate into seminiferous tubules in adolescence; defective testis cord formation is most likely to reflect abnormal function of either Sertoli cells or peritubular myoid (PTM) cells which normally cooperate to deposit a layer of basal lamina that defines the edges of individual testis cords
Identifier: MP:0006418
Synonyms: abnormal seminiferous cords; abnormal testis cords
Parent terms: is a abnormal testis development
Child terms with annotated genes: disorganized testis cords (7); absent testis cords (2)
